GO term: bicarbonate transport
Species: Bos taurus
Database: Gene Ontology annotations
Description: The directed movement of bicarbonate into, out of or within a cell, or between cells, by means of some agent such as a transporter or pore.
Identifier: GO:0015701
Synonyms: hydrogencarbonate transport
Parent terms: is a transport
Aspect: biological process
Evidence codes: IBA biological aspect of ancestor; IEA electronic annotation; ISS sequence or structural similarity

Genes annotated directly (4):
- CFTR (CF transmembrane conductance regulator): involved in, IBA; IEA; ISS
- SLC4A4 (solute carrier family 4 member 4): involved in, IEA; IBA
- SLC4A8 (solute carrier family 4 member 8): involved in, IBA; IEA
- BEST2 (bestrophin 2): involved in, ISS

Genes annotated directly: involved in, IEA (11):
- BEST4 (bestrophin 4)
- SLC26A10 (solute carrier family 26 member 10)
- SLC26A3 (solute carrier family 26 member 3)
- SLC26A7 (solute carrier family 26 member 7)
- SLC39A12 (solute carrier family 39 member 12)
- SLC39A14 (solute carrier family 39 member 14)
- SLC39A4 (solute carrier family 39 member 4)
- SLC39A6 (solute carrier family 39 member 6)
- SLC39A8 (solute carrier family 39 member 8)
- SLC4A1 (solute carrier family 4 member 1)
- SLC4A11 (solute carrier family 4 member 11)

Genes annotated directly: involved in, IBA (4):
SLC4A10, SLC4A5, SLC4A7, SLC4A9
